microRNA set: UGAGGCA
Species: Mus musculus
Database: miEAA, miRBase Seed family mature

microRNAs (1):
- mmu-miR-6974-5p
